# Fanconi anemia pathway

Organism: Homo sapiens
Source: Harmonizome dataset PID Pathways
Set type: pathway
Association: protein-pathway associations from curated pathways
Measurement: association by literature curation

Interstrand cross links (ICL) of DNA can be induced by both endogenous and exogenous ligands. ICL if not repaired will lead to cell death. ICL repair pathway, also known as Fanconi anemia pathway is the cellular response to this type of DNA damage. (Pathway Ontology, PW_0001065)

Genes (46):
- TOP3A (DNA topoisomerase III alpha)
- FANCE (FA complementation group E)
- CHEK1 (checkpoint kinase 1)
- UBE2T (ubiquitin conjugating enzyme E2 T)
- ATM (ATM serine/threonine kinase)
- FANCB (FA complementation group B)
- PALB2 (partner and localizer of BRCA2)
- MRE11 (MRE11 double strand break repair nuclease)
- BRIP1 (BRCA1 interacting DNA helicase 1)
- NBN (nibrin)
- FAN1 (FANCD2 and FANCI associated nuclease 1)
- FANCM (FA complementation group M)
- RAD1 (RAD1 checkpoint DNA exonuclease)
- FAAP24 (FA core complex associated protein 24)
- H2AX (H2A.X variant histone)
- RAD17 (RAD17 checkpoint clamp loader component)
- SSPOP (SCO-spondin, pseudogene)
- BRCA1 (BRCA1 DNA repair associated)
- HUS1 (HUS1 checkpoint clamp component)
- HES1 (hes family bHLH transcription factor 1)
- USP1 (ubiquitin specific peptidase 1)
- BLM (BLM RecQ like helicase)
- ATR (ATR checkpoint kinase)
- FANCD2 (FA complementation group D2)
- XRCC3 (X-ray repair cross complementing 3)
- BRCA2 (BRCA2 DNA repair associated)
- FANCC (FA complementation group C)
- WDR48 (WD repeat domain 48)
- FANCL (FA complementation group L)
- RFC3 (replication factor C subunit 3)
- RPA2 (replication protein A2)
- RMI1 (RecQ mediated genome instability 1)
- RPA1 (replication protein A1)
- RAD9A (RAD9 checkpoint clamp component A)
- RFC4 (replication factor C subunit 4)
- FANCA (FA complementation group A)
- FBXW11 (F-box and WD repeat domain containing 11)
- FANCF (FA complementation group F)
- RFC2 (replication factor C subunit 2)
- FAAP100 (FA core complex associated protein 100)
- RAD50 (RAD50 double strand break repair protein)
- RFC5 (replication factor C subunit 5)
- ATRIP (ATR interacting protein)
- FANCI (FA complementation group I)
- TOPBP1 (DNA topoisomerase II binding protein 1)
- FANCG (FA complementation group G)

Link: http://public.ndexbio.org/#/network/6befb873-6192-11e5-8ac5-06603eb7f303
